Organism: Mycobacterium tuberculosis H37Rv
Source: iModulonDB, dataset modulome
Method: independent component analysis of an RNA expression compendium
Expression variance explained: 0.80%

Member genes:
- Rv0115a: hypothetical protein
- Rv1535: hypothetical protein
- ileS (Rv1536): isoleucine--tRNA ligase [Translation, ribosomal structure and biogenesis]
- PE20 (Rv1806): PE family protein PE20 [Lipid transport and metabolism]
- PPE32 (Rv1808): PPE family protein PPE32 [Cell motility]
- PPE33 (Rv1809): PPE family protein PPE33 [Cell motility]

iModulon: M-box iModulon
Function: Magnesium activated non-coding sRNA that regulates the function of genes associated with metal metabolism and virulence
Category: Metal Related
Overlap with the known regulon: precision 71%, recall 83%
